HuBMAP ASCT+B Annotations
Organism: Homo sapiens
Source: Harmonizome
Anatomical structure and cell type biomarker annotations from the HuBMAP ASCT+B tables

SLC5A7 (Brain_CT2_LRL 322)
PENK (Brain_CT2_MSN 212)
B3GAT1, KLRK1, NCAM1 (Small intestine_CT1_NK cell)
IL7R, KIT, KLRB1 (Small intestine_CT1_ILC)
CASQ2, EDNRB, NTS (Brain_CT2_Thex 449)
NPY (Brain_CT2_Inh L1-6 SST NPY)
COL19A1, TRPM3 (Brain_CT2_Inh L5-6 SST ISX)
ADAMTS12, SYT10, TMEM132C (Brain_CT2_Inh L1-2 PVALB CDK20)
NPFFR2, PLEKHG4B, PTGER3 (Brain_CT2_Amex 160)
EBF3, HOXB3, PAX2 (Brain_CT2_Splat 347)
EDNRA, HTR3A (Brain_CT2_CGE 281)
DPP4, FHIP1A (Brain_CT2_DLCT6b 99)
TH (Peripheral nervous system_CT4_sacral ganglion TH neuron)
GATA3 (Brain_CT2_Splat 356)
APOD, OLIG1 (Brain_CT2_OPC 33)
BEST4 (Large intestine_CT1_absorptive)
MUC2 (Large intestine_CT1_goblet)
ATP10A (Brain_CT2_DLIT 151)
EBF1, EBF3, TCF7L2 (Brain_CT2_Splat 368)
DIRAS3, HMX3, ISL1 (Brain_CT2_Splat 416)
LYPD6 (Brain_CT2_CBI 303)
NCAM1, UCHL1 (Lymph node_CT1_Sympathetic Neuron)
CALCRL, POSTN (Brain_CT2_Amex 159)
POSTN (Brain_CT2_CA13 163)
BMP5 (Brain_CT2_LRL 317)
PHOX2B (Brain_CT2_Splat 398)
ONECUT1, TAFA4 (Brain_CT2_Splat 337)
ESR2, MCAM, RARA, RXRA, VWF (Placenta_CT1_placental microvascular endothelial cell)
CTXND1 (Brain_CT2_CA13 119)
EDNRA, NPR3 (Brain_CT2_CGE 291)
